# Carnitine-Acylcarnitine Translocase Deficiency

Organism: Homo sapiens
Source: Harmonizome dataset DisGeNET Gene-Disease Associations
Set type: disease
Association: gene-disease associations curated from genetic association studies
Measurement: genetic association by data aggregation from genome-wide association and other genetic association studies

Carnitine-acylcarnitine translocase (CACT) deficiency is a life-threatening, inherited disorder of fatty acid oxidation which usually presents in the neonatal period with severe hypoketotic hypoglycemia, hyperammonemia, cardiomyopathy and/or arrhythmia, hepatic dysfunction, skeletal muscle weakness, and encephalopathy. (Orphanet Rare Disease Ontology, Orphanet_159)

Genes (7):
IDS, HADHA, MCPH1, SLC16A1, SLC25A20, NCOA3, MCAT

Link: https://www.disgenet.org/browser/0/1/0/C0342791
